Set: Tonsil-L2-GC-Tfh-0X40
Species: Homo sapiens
Database: Enrichr library Azimuth 2023
Set type: marker genes of a cell type
Resource: https://azimuth.hubmapconsortium.org/

Genes (9):
ELAPOR1, GBP2, TNFRSF25, PYHIN1, IGSF3, TNFRSF4, PLK3, RGS4, CD2
